L-glutamine degradation
Homo sapiens, Biocyc, Enrichment Map gene sets

Identifier: GLUTAMINDEG-PWY

Genes (2):
GLS, GLS2
